# inositol metabolic process

Organism: Homo sapiens
Source: miEAA, miRPathDB GO Biological process mature

microRNAs (1):
hsa-miR-892b
